formaldehyde oxidation II (glutathione-dependent)
Homo sapiens, Ecocyc, Enrichment Map gene sets

Identifier: PWY-1801

Genes (2):
ADH5 ESD
